Curated Gene Ontology annotations of one organism
Evidence codes: ISS sequence or structural similarity

inositol-3-phosphate synthase activity (molecular function, GO:0004512)
- Q40271 (Inositol-3-phosphate synthase): enables, ISS

methionine adenosyltransferase activity (molecular function, GO:0004478)
- METK (S-adenosylmethionine synthase): enables, ISS

phosphoglucomutase activity (molecular function, GO:0004614)
- PGM1 (Phosphoglucomutase, cytoplasmic): enables, ISS

cytoplasm (cellular component, GO:0005737)
- PGM1: located in, ISS

nucleus (cellular component, GO:0005634)
- Q40271: located in, ISS

Organism: Mesembryanthemum crystallinum
